Enterocyte, Stomach, Gastric Cancer
Homo sapiens, CellMarker 2.0

Cell Ontology: CL:0000584
Papers: Dissecting the Single-Cell Transcriptome Network Underlying Gastric Premalignant Lesions and Early Gastric Cancer. Cell reports 2019 (PMID 31067475) | Mapping the genomic diaspora of gastric cancer. Nature reviews. Cancer 2021 (PMID 34702982)
Tissue: Stomach
Condition: Gastric Cancer

Marker genes (4):
- FABP1 (fatty acid binding protein 1): experiment (PMID 31067475); review (PMID 34702982)
- VIL1 (villin 1): experiment (PMID 31067475)
- APOA1 (apolipoprotein A1): review (PMID 34702982)
- CA1 (carbonic anhydrase 1): experiment (PMID 31067475)
